GO term: regulation of G protein-coupled receptor signaling pathway
Species: Drosophila melanogaster
Database: Gene Ontology annotations
Description: Any process that modulates the frequency, rate or extent of G protein-coupled receptor signaling pathway.
Identifier: GO:0008277
Synonyms: regulation of G protein coupled receptor protein signaling pathway; regulation of G protein coupled receptor protein signalling pathway; regulation of G-protein coupled receptor protein signaling pathway; regulation of G-protein coupled receptor protein signalling pathway; regulation of G-protein-coupled receptor protein signalling pathway; regulation of GPCR protein signaling pathway
Parent terms: is a regulation of signal transduction
Regulates: regulates G protein-coupled receptor signaling pathway
Child terms with annotated genes: regulation of opsin-mediated signaling pathway (15); negative regulation of G protein-coupled receptor signaling pathway (20); positive regulation of G protein-coupled receptor signaling pathway (8); regulation of dopamine receptor signaling pathway (1); regulation of adenylate cyclase-activating G protein-coupled receptor signaling pathway (2); regulation of phospholipase C-activating G protein-coupled receptor signaling pathway (7); regulation of octopamine or tyramine signaling pathway (4)
Aspect: biological process
Evidence codes: IBA biological aspect of ancestor; IEA electronic annotation; IGI genetic interaction; ISS sequence or structural similarity

Genes annotated directly (7):
- RSG7 (Regulator of G-protein signaling 7): involved in, IEA; ISS PMID:9839808
- loco (locomotion defects): involved in, IGI with pins PMID:15937221; IBA
- CG42450 (uncharacterized protein): involved in, IEA
- CG7650 (uncharacterized protein): involved in, IEA
- CG8314 (uncharacterized protein): involved in, IBA
- Git (G protein-coupled receptor kinase interacting ArfGAP): involved in, IBA
- Usp20-33 (Ubiquitin specific protease 20/33): involved in, IBA

Further genes annotated to more specific terms (29):
Acp26Aa, Arr1, Arr2, Cam, Camta, CG32683, Dhit, dnc, Ets96B, Fbxl4, foxo, Galphaq, Gbeta76C, Gprk1, hang, inaC, inaD, krz, ktub, ninaC, Oct-TyrR, Polr3I, rdgA, rdgB, rdgC,
sun, TfAP-2, twz, TyrR
